# condensed chromosome, centromeric region

Organism: Gallus gallus
Source: Gene Ontology annotations
Aspect: cellular component
Evidence codes: IBA biological aspect of ancestor; IEA electronic annotation

The region of a condensed chromosome that includes the centromere and associated proteins, including the kinetochore. In monocentric chromosomes, this region corresponds to a single area of the chromosome, whereas in holocentric chromosomes, it is evenly distributed along the chromosome.

Genes annotated directly (4):
- A0A8V0YA49: is active in, IBA
- A0A8V1A0G1: is active in, IBA
- NCAPD2 (non-SMC condensin I complex subunit D2): is active in, IBA
- NCAPD3 (non-SMC condensin II complex subunit D3): is active in, IBA | located in, IEA

Genes annotated directly: located in, IEA (8):
- NCAPG (non-SMC condensin I complex subunit G)
- ATRX (ATRX, chromatin remodeler)
- SS18L1 (SS18L1, nBAF chromatin remodeling complex subunit)
- CENPC (centromere protein C)
- CENPE (centromere protein E)
- CEBPB (CCAAT/enhancer binding protein beta)
- CENPA (centromere protein A)
- PLK1 (polo like kinase 1)

Further genes annotated to more specific terms (106):
MEIKIN, HSF1, CHMP2B, SEH1L, CHMP2A, RASSF2, CENPO, SGO2, CENPP, SIN3A, ZWILCH, CENPL, ZNF207, INCENP, NUP133, NUP85, LOC768589, BUB1B, MTBP, MEAF6, MAD1L1, CHMP7, SPC25, XPO1, AURKB,
ANAPC16, CDT1, CHAMP1, CENPF, BIRC5, HNRNPU, CHMP1B, CENPI, CLASP2, DCTN2, PSEN2, CENPQ, PAFAH1B1, SKA2P1, NDC80, CENPK, ZW10, LOC107053365, DCTN1, SKA1, FBXO28, DYNC1I1, CENPU, CENPW, FBXW11,
LRWD1, TEX14, NUF2, TPR, CBX5, CHMP4C, CHMP5, MIS12, BUB3, PSEN1, SPOUT1, DYNC1LI1, CENPH, CENPT, NUP43, KNSTRN, SPDL1, CHMP3, NUP107, PLK3, KAT2B, NDEL1, BUB1, NEK2, RANGAP1,
TP53BP1, PINX1, APC, H3-3B, TRAPPC12, LOC424111, ZNF276, NSL1, CENPS, FIRRM, KIF18A, MAD2L1, GPATCH11, CENPM, DSN1, ORC2, AHCTF1, PRPF4B, SKA3, PLK2, TTK, KNTC1, INCENPL, NDE1, NUP98,
ITGB3BP, LOC121108481, PHF2, SGO1, LOC776720, DYNC1LI2

Identifier: GO:0000779
Synonyms: condensed chromosome, centric region
Parent terms: is a chromosome, centromeric region; part of condensed chromosome
Child terms with annotated genes: kinetochore (110)
